Heroin Smoking
Homo sapiens, DisGeNET, all sources

UMLS: C4505390
Class: Mental or Behavioral Dysfunction

Score 0.3 or more (9):
BDNF, DRD2, GABRA2, LEP, NGF, OPRM1, POMC, ADIPOQ, RETN

Score below 0.1, mostly text-mined (1):
COPD
